GO term: glutamatergic postsynaptic density
Species: Mus musculus
Database: Gene Ontology annotations
Description: The post-synaptic specialization of a glutamatergic excitatory synapse.
Identifier: GO:0099573
Synonyms: postsynaptic specialization, glutamatergic neuron-to-neuron synapse
Parent terms: is a postsynaptic density
Aspect: cellular component
Evidence codes: IEA electronic annotation; ISO sequence orthology

Genes annotated directly (2):
- Cit (citron): located in, ISO
- Slc30a1 (solute carrier family 30 (zinc transporter), member 1): located in, ISO; IEA
